Organism: Homo sapiens
Source: Enrichr library Rare Diseases AutoRIF Gene Lists
Set type: genes associated with a disease
Resource: https://amp.pharm.mssm.edu/geneshot/

Genes (9):
- SLC19A2 (solute carrier family 19 member 2)
- ALMS1 (ALMS1 centrosome and basal body associated protein)
- WFS1 (wolframin ER transmembrane glycoprotein)
- ERG (ETS transcription factor ERG)
- SLC19A3 (solute carrier family 19 member 3)
- BCR (BCR activator of RhoGEF and GTPase)
- CISD2 (CDGSH iron sulfur domain 2)
- POLE (DNA polymerase epsilon, catalytic subunit)
- BABAM2 (BRISC and BRCA1 A complex member 2)

Gene list: Thiamine responsive megaloblastic anemia syndrome
